Set: slc-28.1
Species: Caenorhabditis elegans
Database: WormEnrichr library GO Biological Process 2018
Set type: genes annotated to a Gene Ontology biological process

Genes (47):
acr-10, acr-11, acr-12, acr-14, acr-2, acr-3, acr-5, acr-6, acr-7, acr-8, acr-9, deg-3, des-2, folt-1, folt-2, folt-3, glc-1, glc-2, glc-3, glc-4, haf-1, haf-2, haf-3, haf-4, haf-6,
haf-7, haf-8, haf-9, lgc-10, lgc-11, lgc-12, lgc-13, lgc-14, lgc-15, lgc-16, lgc-17, lgc-18, lgc-19, pgp-10, pgp-11, pgp-12, pgp-13, pgp-14, slc-28.2, tmc-1, unc-29, unc-38
